Thyroid Carcinoma, Nonmedullary 1 (part 3 of 4)
Homo sapiens, Rat Genome Database disease ontology annotations

Identifier: DOID:9006971
Synonyms: NMTC1; NMTC3; THYROID CANCER, NONMEDULLARY, 1; THYROID CANCER, NONMEDULLARY, 3
Parent terms: is a papillary thyroid carcinoma
Evidence codes: IAGP association of genotype and phenotype

Genes annotated directly: IAGP from ClinVar, continued:
FBXL16, FBXL18, FBXL19, FBXL20, FBXL4, FBXL5, FBXL6, FBXO10, FBXO16, FBXO17, FBXO2, FBXO21, FBXO27, FBXO28, FBXO31, FBXO32, FBXO36, FBXO38, FBXO41, FBXO42, FBXO5, FBXO7, FBXO9, FBXW11, FBXW2,
FBXW4, FBXW5, FBXW7, FBXW8, FCAMR, FCER1A, FCER2, FCF1, FCGBP, FCGR2A, FCGR3A, FCGR3B, FCGRT, FCHO1, FCHO2, FCHSD1, FCHSD2, FCMR, FCN1, FCN3, FCRL3, FCRL5, FCRL6, FCSK, FDPS,
FDXACB1, FDXR, FEM1B, FER, FER1L5, FERMT1, FERMT2, FERMT3, FES, FEZ1, FEZ2, FFAR4, FGD2, FGD3, FGD4, FGD5, FGD6, FGF11, FGF13, FGF18, FGF20, FGF22, FGFR1, FGFR3, FGFR4,
FGFRL1, FGGY, FHDC1, FHIP2A, FHIP2B, FHL2, FHOD1, FHOD3, FIBP, FIG4, FIP1L1, FIRRM, FIS1, FITM2, FKBP10, FKBP15, FKBP3, FKBP7, FKBP9, FKTN, FLI1, FLII, FLNB, FLNC, FLOT1,
FLOT2, FLRT2, FLT1, FLT3LG, FLT4, FLYWCH1, FMN1, FMN2, FMNL2, FMNL3, FMO3, FMR1, FMR1NB, FN1, FN3K, FN3KRP, FNBP1, FNBP1L, FNBP4, FNDC1, FNDC3A, FNDC3B, FNDC4, FNDC7, FNIP2,
FNTA, FOCAD, FOLH1, FOLR2, FOS, FOXA1, FOXM1, FOXN2, FOXN3, FOXO1, FOXO4, FOXP2, FOXP3, FOXP4, FPGS, FRA10AC1, FREM2, FRG1, FRMD1, FRMD3, FRMD4A, FRMD4B, FRMD5, FRMPD1, FRMPD4,
FRY, FRYL, FRZB, FSAF1, FSCN1, FSCN2, FSD1, FSIP2, FSTL3, FSTL4, FSTL5, FTCD, FTL, FTO, FTSJ1, FTSJ3, FUBP1, FUBP3, FUCA1, FUNDC1, FUNDC2, FUOM, FURIN, FUS, FUT1,
FUT8, FUZ, FXR1, FXR2, FXYD3, FXYD5, FXYD7, FYB1, FYB2, FYN, FYRD1, FYTTD1, FZD5, FZR1, G2E3, G3BP1, G3BP2, GAB1, GAB2, GAB3, GABBR1, GABBR2, GABPB1, GABRA2, GABRA3,
GABRB2, GABRD, GABRE, GABRG3, GABRR2, GABRR3, GAGE10, GAK, GAL3ST4, GALC, GALE, GALK1, GALM, GALNS, GALNT11, GALNT12, GALNT14, GALNT16, GALNT18, GALNT2, GALNT3, GALNT5, GALNT6, GALNT7, GALT,
GANAB, GANC, GAPDH, GAPVD1, GAREM1, GARIN1A, GARIN3, GARNL3, GARS1, GART, GAS2L1, GAS2L2, GAS5, GAS7, GASK1B, GATA1, GATA5, GATA6, GATAD2A, GATAD2B, GATB, GATD1, GBA2, GBE1, GBF1,
GBGT1, GBP3, GBP4, GBP5, GCA, GCAT, GCC2, GCDH, GCFC2, GCH1, GCLC, GCLM, GCN1, GCNA, GDAP1L1, GDAP2, GDE1, GDF10, GDF11, GDF9, GDI1, GDI2, GDPD1, GDPD2, GDPD3,
GDPD5, GEMIN2, GEMIN5, GEMIN8, GET3, GFI1B, GFM2, GFOD1, GFPT1, GFPT2, GFRA2, GFUS, GGA2, GGA3, GGCT, GGCX, GGPS1, GGT5, GGT6, GGT7, GHDC, GHR, GIGYF2, GIMAP2, GIMAP8,
GIN1, GINM1, GIPC2, GIPC3, GIPR, GIT2, GJB1, GJB3, GJB4, GK, GK5, GKAP1, GLB1L, GLB1L2, GLB1L3, GLCCI1, GLE1, GLG1, GLI1, GLI3, GLIPR1, GLIS1, GLIS2, GLIS3, GLMN,
GLMP, GLOD4, GLOD5, GLRA2, GLRX2, GLRX3, GLS, GLT1D1, GLT8D1, GLTP, GLTPD2, GLYCTK, GLYR1, GMDS, GMPPB, GMPR2, GMPS, GNA11, GNA13, GNAI1, GNAI2, GNAI3, GNAL, GNAT3, GNB1L,
GNB2, GNB3, GNB4, GNB5, GNE, GNG5, GNG7, GNGT2, GNL1, GNL3, GNL3L, GNLY, GNPDA1, GNPDA2, GNPTG, GNRH1, GNRH2, GNS, GOLGA2, GOLGA3, GOLGA4, GOLGA7, GOLGB1, GOLIM4, GOLM1,
GOLT1A, GON4L, GOPC, GORAB, GORASP1, GORASP2, GOSR1, GOT2, GP6, GPAA1, GPAM, GPAT2, GPAT4, GPATCH1, GPATCH11, GPATCH2L, GPATCH3, GPATCH8, GPBAR1, GPBP1L1, GPC1, GPC2, GPC4, GPC5, GPC6,
GPCPD1, GPD2, GPI, GPIHBP1, GPKOW, GPLD1, GPM6B, GPN3, GPNMB, GPR107, GPR108, GPR137B, GPR137C, GPR142, GPR143, GPR153, GPR158, GPR161, GPR162, GPR173, GPR19, GPR50, GPR55, GPR61, GPRC5A,
GPRC5B, GPRC5C, GPS1, GPS2, GPSM1, GPT, GPX4, GPX7, GRAMD1A, GRAMD1B, GRAMD4, GRAP2, GRB10, GRB14, GRB7, GREB1, GRHL1, GRHL3, GRID1, GRID2, GRIK2, GRIK3, GRIK4, GRIK5, GRIN1,
GRIN2C, GRIN2D, GRIN3A, GRIP2, GRIPAP1, GRK1, GRK2, GRK3, GRK4, GRK5, GRK6, GRM2, GRM8, GRN, GRPR, GRSF1, GRTP1, GRWD1, GSAP, GSC, GSDMA, GSDMD, GSE1, GSK3A, GSN,
GSPT1, GSS, GSTA1, GSTA4, GSTCD, GSTM1, GSTM3, GSTM4, GSTP1, GSTT1, GSTT2, GSTZ1, GTF2A1, GTF2F1, GTF2F2, GTF2H4, GTF3A, GTF3C1, GTF3C2, GTF3C3, GTF3C5, GTPBP1, GTPBP10, GTPBP2, GUCY2F,
GUF1, GUK1, GUSB, GXYLT1, GXYLT2, GYG2, GYS2, GZMA, GZMK, GZMM, H2AZ1, H3-3B, H6PD, HAAO, HABP4, HACD2, HACD3, HACL1, HACL2, HADH, HADHA, HAGH, HAPLN2, HAPLN3, HARBI1,
HARS1, HARS2, HAS2, HAT1, HAUS1, HAUS2, HAUS4, HAUS5, HAUS6, HAUS7, HAUS8, HBE1, HBP1, HBS1L, HCCS, HCFC1R1, HCFC2, HCG27, HCG9, HCK, HCLS1, HCN3, HCN4, HCRTR1, HDAC1,
HDAC10, HDAC2, HDAC3, HDAC4, HDAC5, HDAC6, HDAC7, HDAC9, HDGFL2, HDGFL3, HDIP1, HDLBP, HDX, HEATR1, HEATR3, HEATR5A, HEATR5B, HEBP2, HECTD4, HECW1, HECW2, HEG1, HELB, HELLS, HELQ,
HELZ, HELZ2, HEMK1, HEPH, HERC2, HERC3, HERC4, HERC5, HERC6, HERPUD1, HES4, HESX1, HEXA, HFM1, HGF, HGFAC, HGS, HGSNAT, HHAT, HHATL, HHIP, HHIPL1, HHIPL2, HIC2, HID1,
HIF1AN, HIF3A, HIGD1B, HINFP, HINT2, HIP1, HIP1R, HIPK1, HIPK2, HIPK3, HIPK4, HIRIP3, HIVEP1, HIVEP2, HIVEP3, HJURP, HK2, HK3, HKDC1, HLA-A, HLA-B, HLA-C, HLA-DMA, HLA-DMB, HLA-DOB,
HLA-DPA1, HLA-DPB1, HLA-DQA1, HLA-DQA2, HLA-DQB1, HLA-DQB2, HLA-DRB1, HLA-DRB5, HLA-F, HLA-G, HM13, HMCN1, HMG20A, HMG20B, HMGA2, HMGB2, HMGB3, HMGCS1, HMGN2, HMGN5, HMGXB4, HMMR, HMOX2, HNMT, HNRNPA1L2,
HNRNPA2B1, HNRNPA3, HNRNPC, HNRNPD, HNRNPDL, HNRNPF, HNRNPH3, HNRNPL, HNRNPLL, HNRNPM, HNRNPR, HNRNPU, HNRNPUL1, HOGA1, HOMER1, HOMER3, HOOK2, HOOK3, HOPX, HORMAD1, HOXA3, HP1BP3, HPF1, HPGD, HPGDS,
HPN, HPRT1, HPS3, HPSE, HPSE2, HPX, HR, HS1BP3, HS2ST1, HS3ST3B1, HS6ST2, HSD17B10, HSD17B12, HSD17B14, HSD17B4, HSD17B7, HSD17B8, HSF4, HSP90AA1, HSP90B1, HSPA12A, HSPA4, HSPA8, HSPA9, HSPBAP1,
HSPBP1, HSPD1, HSPG2, HTATSF1, HTR2A, HTR2C, HTR3A, HTR7, HTRA1, HTRA2, HTT, HVCN1, HYAL1, HYAL2, HYDIN, HYKK, HYOU1, IARS1, IARS2, IBTK, ICA1, ICA1L, ICAM3, ICE1, ICOS,
ID3, ID4, IDE, IDH1, IDH3B, IDH3G, IDI1, IDO1, IDO2, IFFO1, IFI16, IFI44, IFIH1, IFNAR1, IFNLR1, IFRD2, IFT140, IFT172, IFT20, IFT25, IFT38, IFT52, IFT57, IFT74, IFT81,
IFT88, IGBP1, IGDCC3, IGDCC4, IGF1R, IGF2BP3, IGF2R, IGFBP2, IGFBP5, IGFBP6, IGFL2, IGFLR1, IGFN1, IGHMBP2, IGSF1, IGSF11, IGSF21, IGSF5, IGSF8, IGSF9, IGSF9B, IK, IKBIP, IKBKE, IKBKG,
IKZF4, IL10RA, IL11RA, IL12RB1, IL12RB2, IL13RA1, IL13RA2, IL16, IL17B, IL17RA, IL17RC, IL17REL, IL18RAP, IL1R1, IL1R2, IL1RAP, IL1RAPL1, IL1RAPL2, IL20RB, IL22RA1, IL23A, IL27, IL27RA, IL2RB, IL2RG,
IL32, IL33R, IL34, IL36R, IL3RA, IL4I1, IL4R, IL6R, IL6ST, IL7, IL9R, ILDR1, ILF3, ILK, ILKAP, IMMT, IMPA1, IMPDH1, IMPDH2, IMPG2, INAVA, INCENP, INF2, ING1, INHBB,
INHBE, INO80, INO80D, INPP1, INPP4A, INPP4B, INPP5A, INPP5B, INPP5F, INPP5J, INPP5K, INPPL1, INSC, INSIG2, INSL3, INSR, INTS1, INTS10, INTS11, INTS12, INTS13, INTS14, INTS15, INTS2, INTS3,
INTS6, INTS6L, INTS7, INTS8, INTS9, INTU, INVS, IP6K2, IP6K3, IPMK, IPO13, IPO4, IPO5, IPO7, IPO8, IPO9, IQCB1, IQCC, IQCE, IQCK, IQGAP1, IQGAP2, IQGAP3, IQSEC1, IQSEC3,
IQUB, IRAG1, IRAG2, IRAK1, IRAK2, IRF1, IRF2, IRF3, IRF5, IRF7, IRF8, IRF9, IRS1, IRS2, ISM2, ISYNA1, ITFG1, ITFG2, ITGA1, ITGA11, ITGA2, ITGA2B, ITGA3, ITGA9, ITGAD,
ITGAE, ITGAL, ITGAM, ITGAV, ITGAX, ITGB1, ITGB1BP1, ITGB1BP2, ITGB2, ITGB4, ITGB5, ITGB6, ITGB7, ITGB8, ITIH1, ITIH5, ITIH6, ITLN1, ITM2A, ITM2B, ITM2C, ITPA, ITPK1, ITPKA, ITPKB,
ITPR1, ITPR2, ITPR3, ITPRIPL1, ITSN1, IVNS1ABP, IWS1, JAG1, JAG2, JAGN1, JAK1, JAKMIP1, JAKMIP3, JAM2, JAML, JARID2, JCAD, JDP2, JHY, JMJD1C, JMJD4, JMJD6, JMY, JPH3, JPH4,
JPT2, JRK, KALRN, KANK1, KANK2, KANK3, KANK4, KANSL3, KAT14, KAT2A, KAT2B, KAT5, KAT6B, KAT8, KATNAL2, KATNB1, KATNIP, KAZALD1, KAZN, KCMF1, KCNA4, KCNA7, KCNAB3, KCNC4, KCND1,
KCNG2, KCNH3, KCNH4, KCNIP3, KCNIP4, KCNJ14, KCNJ5, KCNJ6, KCNK10, KCNK2, KCNK3, KCNK7, KCNMA1, KCNN1, KCNN2, KCNN3, KCNQ1, KCNQ2, KCNQ4, KCNS3, KCNT2, KCNV2, KCTD15, KCTD17, KCTD18,
KCTD19, KCTD2, KCTD3, KCTD5, KDELR1, KDELR3, KDF1, KDM1A, KDM1B, KDM2A, KDM2B, KDM3A, KDM3B, KDM4B, KDM4C, KDM5A, KDM5B, KDM5C, KDM5D, KDM6A, KDM6B, KDR, KERA, KHDC4, KHDRBS1,
KHDRBS3, KHSRP, KIAA0319L, KIAA0513, KIAA0586, KIAA0753, KIAA0930, KIAA1210, KIAA1328, KIAA1549, KIAA1549L, KIAA1614, KIAA1755, KIDINS220, KIF11, KIF13A, KIF13B, KIF15, KIF16B, KIF17, KIF18A, KIF19, KIF1A, KIF1B, KIF1C,
KIF20B, KIF21A, KIF21B, KIF23, KIF24, KIF26A, KIF27, KIF2A, KIF2C, KIF3A, KIF3C, KIF4A, KIF5B, KIF5C, KIF6, KIFAP3, KIFC1, KIFC3, KIN, KIRREL1, KIRREL3, KIZ, KLC1, KLC2, KLC4,
KLF5, KLF7, KLF8, KLHDC10, KLHDC2, KLHDC3, KLHDC4, KLHDC8A, KLHDC8B, KLHDC9, KLHL12, KLHL13, KLHL15, KLHL2, KLHL22, KLHL24, KLHL25, KLHL26, KLHL28, KLHL3, KLHL30, KLHL31, KLHL35, KLHL36, KLHL4,
KLHL42, KLHL5, KLHL6, KLHL8, KLK10, KLK11, KLK12, KLK13, KLK3, KLK5, KLRC2, KLRC3, KLRG1, KMO, KMT2A, KMT2B, KMT2C, KMT2E, KMT5A, KMT5B, KMT5C, KNDC1, KNG1, KNTC1, KPNA1,
KPNA3, KPNA4, KPNB1, KPTN, KRABD1, KRABD3, KRABD4, KRAS, KRR1, KRT14, KRT15, KRT18, KRT19, KRT20, KRT23, KRT3, KRT5, KRT6B, KRT6C, KRT72, KRT79, KRT80, KRT86, KRTCAP3, KRTDAP,
KSR1, KSR2, KTN1, KYAT3, L1CAM, L2HGDH, L3HYPDH, L3MBTL1, L3MBTL3, L3MBTL4, LACC1, LAD1, LAG3, LAGE3, LAMA2, LAMA3, LAMA4, LAMB1, LAMB3, LAMC2, LAMC3, LAMP1, LAMP5, LAMTOR2, LAMTOR3,
LANCL2, LANCL3, LAPTM4A, LAPTM4B, LAPTM5, LARGE1, LARP1B, LARP4, LARP4B, LARP7, LARS1, LARS2, LAS1L, LAT, LAT2, LAX1, LBP, LCAT, LCLAT1, LCMT1, LCN10, LCN12, LCN15, LCORL, LCP1,
LCP2, LCTL, LDAH, LDB3, LDHA, LDHAL6A, LDHB, LDHD, LDLR, LDLRAD2, LEF1, LEKR1, LEMD2, LEMD3, LENG1, LENG8, LEO1, LEPR, LETM1, LETMD1, LGALS3, LGALS4, LGALS8, LGALSL, LGI4,
LGMN, LGR4, LGR5, LGR6, LHFPL1, LHFPL2, LHFPL6, LHX6, LIG3, LILRB1, LILRB2, LILRB4, LILRB5, LIMCH1, LIMD1, LIMD2, LIME1, LIMK1, LIMS2, LIN37, LINC00477, LINC01588, LINC02145, LINC02870, LINC02910,
LIPA, LIPG, LIPI, LLGL1, LLGL2, LLPH, LMAN1, LMAN1L, LMAN2, LMBR1, LMBRD1, LMBRD2, LMCD1, LMF2, LMNA, LMNB1, LMNTD2, LMO7, LMOD3, LMTK1, LMTK2, LMTK3, LNP1, LNPK, LNX1,
LNX2, LONP1, LONRF1, LONRF3, LOXL2, LOXL3, LOXL4, LPA, LPAR1, LPAR4, LPCAT1, LPCAT2, LPCAT4, LPIN1, LPIN2, LPIN3, LPO, LPP, LRBA, LRCH1, LRCH2, LRCH3, LRCH4, LRFN1, LRFN2,
LRIF1, LRIG1, LRP1, LRP10, LRP12, LRP2, LRP3, LRP4, LRP8, LRPAP1, LRR1, LRRC1, LRRC2, LRRC23, LRRC27, LRRC28, LRRC36, LRRC37B, LRRC39, LRRC40, LRRC42, LRRC43, LRRC45, LRRC47, LRRC4B,
LRRC57, LRRC66, LRRC74A, LRRCC1, LRRFIP1, LRRIQ1, LRRIQ3, LRRK1, LRWD1, LSG1, LSM11, LSM4, LSP1, LSR, LSS, LTA4H, LTAP1, LTBP1, LTBP2, LTBP4, LTC4S, LTF, LTK, LTN1, LTV1,
LUC7L3, LUM, LUZP1, LUZP4, LY6E, LY9, LYAR, LYL1, LYN, LYPLA2, LYPLAL1, LYRM2, LYRM7, LYRM9, LYSMD2, LYSMD4, LYZL6, LZTR1, LZTS1, LZTS2, LZTS3, M1AP, MAB21L4, MACC1, MACF1,
MACROD1, MACROD2, MACROH2A1, MAD1L1, MAD2L1BP, MADCAM1, MADD, MAEA, MAF1, MAFK, MAGEA11, MAGEB1, MAGEB16, MAGEB6, MAGEC1, MAGEC3, MAGED1, MAGED2, MAGI1, MAGI3, MAGIX, MAGOH, MAGOHB, MAK, MAL,
MALSU1, MAMDC2, MAMDC4, MAML2, MAMLD1, MAMSTR, MAN1A1, MAN1A2, MAN1C1, MAN2A1, MAN2B1, MAN2B2, MAN2C1, MANEAL, MANF, MAOA, MAOB, MAP1LC3C, MAP1S, MAP2, MAP2K1, MAP2K2, MAP2K3, MAP2K5, MAP2K6,
MAP2K7, MAP3K1, MAP3K10, MAP3K11, MAP3K12, MAP3K14, MAP3K15, MAP3K2, MAP3K20, MAP3K21, MAP3K3, MAP3K4, MAP3K5, MAP3K7, MAP3K7CL, MAP4, MAP4K1, MAP4K2, MAP4K3, MAP4K4, MAP4K5, MAP7, MAP7D1, MAP7D2, MAP7D3,
MAP9, MAPK11, MAPK12, MAPK13, MAPK14, MAPK15, MAPK3, MAPK4, MAPK7, MAPK8IP1, MAPK8IP2, MAPK8IP3, MAPKAP1, MAPKAPK2, MAPKAPK3, MAPKAPK5, MAPKBP1, MAPRE3, MARCHF3, MARCHF6, MARCHF7, MARCKS, MARCO, MARF1, MARK1,
MARK2, MARK3, MARK4, MAST1, MAST2, MAST3, MAST4, MASTL, MAT2A, MAT2B, MATN2, MATR3, MAU2, MAVS, MAZ, MBD1, MBD2, MBD3, MBD5, MBD6, MBNL1, MBNL3, MBOAT1, MBOAT7, MBP,
MBTPS1, MBTPS2, MCAM, MCC, MCCC1, MCEE, MCF2, MCF2L, MCF2L2, MCFD2, MCL1, MCM2, MCM3, MCM3AP, MCM4, MCM5, MCM6, MCM7, MCM8, MCM9, MCMBP, MCOLN1, MCRIP2, MCRS1, MCTP1,
MCTP2, MCTS1, MCUR1, MDFI, MDFIC, MDGA1, MDGA2, MDH1B, MDH2, MDN1, MDS2, ME1, ME2, ME3, MEA1, MEAF6, MEAK7, MECOM, MECR, MED1, MED10, MED13, MED13L, MED14, MED16,
MED17, MED23, MED24, MED25, MED26, MED6, MEF2A, MEF2C, MEF2D, MEGF11, MEGF6, MEI1, MEIG1, MEIOC, MEIS1, MEIS2, MEIS3, MELTF, MEMO1, MEP1B, MERTK, MESP1, MEST, MET, METAP1,
METAP2, METRN, METTL13, METTL16, METTL17, METTL21A, METTL21C, METTL23, METTL25, METTL25B, METTL26, METTL2A, METTL2B, METTL4, METTL5, METTL8, METTL9, MEX3B, MEX3D, MFAP1, MFAP3L, MFAP4, MFAP5, MFF, MFGE8,
MFHAS1, MFN1, MFSD1, MFSD11, MFSD12, MGA, MGAT1, MGAT3, MGAT4A, MGAT4B, MGAT5, MGMT, MGRN1, MGST3, MIA2, MIA3, MIB2, MICA, MICAL1, MICAL2, MICAL3, MICALL1, MICALL2, MICB, MICU3,
MID2, MIDEAS, MIDN, MIER1, MIER2, MIER3, MIGA2, MIIP, MIMS2, MINDY1, MINK1, MINPP1, MIOS, MIPEP, MIPOL1, MIS18BP1, MISO1, MISP, MITF, MKKS, MKLN1, MKNK1, MKNK2, MKS1, MKX,
MLC1, MLF1, MLH3, MLKL, MLLT1, MLLT10, MLLT11, MLLT3, MLLT6, MLN, MLNR, MLPH, MLX, MLXIP, MLXIPL, MMAB, MMADHC, MMD2, MME, MMGT1, MMP11, MMP13, MMP14, MMP15, MMP17,
MMP2, MMP20, MMP28, MMP7, MMP9, MMRN1, MMRN2, MMS19, MMUT, MNS1, MNT, MOB1A, MOB3A, MOB3B, MOCOS, MOK, MON1A, MON1B, MON2, MORC3, MORC4, MORF4L2, MORN1, MORN3, MORN4,
MOSPD1, MOSPD2, MOSPD3, MOV10, MOV10L1, MOXD1, MPDU1, MPDZ, MPG, MPHOSPH10, MPHOSPH6, MPHOSPH8, MPHOSPH9, MPLKIP, MPND, MPP1, MPP3, MPP4, MPPED1, MPPED2, MPRIP, MPV17L2, MRC2, MRFAP1, MRGPRF,
MRI1, MRM1, MRM2, MRNIP, MRO, MROH1, MROH2B, MROH5, MROH6, MROH8, MRPL11, MRPL16, MRPL19, MRPL21, MRPL22, MRPL23, MRPL24, MRPL28, MRPL3, MRPL30, MRPL33, MRPL38, MRPL39, MRPL4, MRPL42,
MRPL44, MRPL45, MRPL48, MRPL52, MRPS2, MRPS25, MRPS26, MRPS27, MRPS31, MRPS5, MRPS6, MRPS9, MRRF, MRS2, MRTFA, MRTO4, MS4A1, MS4A14, MS4A4A, MS4A6A, MS4A6E, MSANTD2, MSH3, MSH6, MSI1,
MSI2, MSL1, MSLN, MSN, MSR1, MSRA, MSRB2, MSS51, MST1R, MSX1, MSX2, MT1G, MT1M, MTA1, MTA2, MTA3, MTARC1, MTCH1, MTCH2, MTCL1, MTCL2, MTERF1, MTF1, MTF2, MTFMT,
MTFP1, MTHFD1L, MTHFD2, MTHFR, MTHFSD, MTIF2, MTMR1, MTMR10, MTMR11, MTMR12, MTMR14, MTMR3, MTMR8, MTOR, MTPAP, MTR, MTRES1, MTREX, MTRR, MTSS1, MTSS2, MTTP, MTUS1, MTUS2, MTX2,
MTX3, MUC1, MUC16, MUC17, MUC21, MUC4, MUC6, MUL1, MUS81, MUSK, MVB12B, MVD, MVK, MVP, MX1, MXD1, MXD3, MXD4, MXRA5, MXRA8, MYBBP1A, MYBL1, MYBL2, MYBPC2, MYBPH,
MYCBPAP, MYCN, MYCT1, MYEF2, MYF6, MYG1, MYH10, MYH14, MYH7B, MYH9, MYLIP, MYLK, MYLK2, MYNN, MYO10, MYO15A, MYO16, MYO18A, MYO18B, MYO19, MYO1B, MYO1C, MYO1D, MYO1E, MYO1F,
MYO1G, MYO1H, MYO3A, MYO3B, MYO5A, MYO5B, MYO5C, MYO6, MYO7A, MYO7B, MYO9A, MYOCD, MYOF, MYOM1, MYOM2, MYOM3, MYPN, MYRF, MYRIP, MYSM1, MYT1, MZT1, N4BP1, N4BP2L2, N4BP3,
NAA15, NAA16, NAA35, NAA40, NAA50, NAA60, NAAA, NAALADL1, NAB1, NAB2, NABP1, NABP2, NACA, NACC1, NACC2, NAE1, NAGPA, NAGS, NALCN, NALF1, NALF2, NANOS3, NANP, NAP1L1, NAP1L4,
NAPA, NAPB, NAPG, NAPRT, NAPSA, NARS1, NARS2, NASP, NAT1, NAT10, NAV1, NAV2, NAXE, NBEA, NBEAL1, NBEAL2, NBR1, NCALD, NCAM1, NCAN, NCAPD2, NCAPD3, NCAPG2, NCAPH, NCAPH2,
NCBP2, NCCRP1, NCF2, NCKAP1, NCKAP1L, NCKAP5, NCKAP5L, NCKIPSD, NCLN, NCOA2, NCOA6, NCOR1, NCS1, NCSTN, NDC1, NDE1, NDEL1, NDFIP1, NDFIP2, NDNF, NDOR1, NDRG1, NDRG3, NDST1, NDST3,
NDUFA1, NDUFA10, NDUFA5, NDUFA6, NDUFA9, NDUFAF1, NDUFAF5, NDUFAF7, NDUFB11, NDUFB3, NDUFB7, NDUFB9, NDUFS2, NDUFS3, NDUFV1, NECAB1, NECAB3, NECAP2, NECTIN1, NECTIN2, NECTIN4, NEDD1, NEDD4L, NEDD9, NEGR1,
NEK1, NEK11, NEK2, NEK3, NEK4, NEK8, NEK9, NELFA, NELFB, NELFE, NELL2, NEMF, NEMP1, NENF, NET1, NETO1, NEU3, NEU4, NEURL4, NEXN, NF1, NF2, NFATC2, NFATC3, NFATC4,
NFE2L1, NFE2L2, NFE2L3, NFIA, NFIC, NFIX, NFKBIB, NFKBIL1, NFKBIZ, NFRKB, NFS1, NFU1, NFX1, NFYB, NHLRC2, NHLRC3, NHS, NHSL2, NIBAN1, NIBAN2, NIBAN3, NICN1, NID1, NID2, NINJ1,
NINL, NIPA2, NIPAL3, NIPAL4, NIPBL, NIPSNAP2, NIPSNAP3A, NIPSNAP3B, NISCH, NIT1, NKAIN2, NKAIN3, NKAIN4, NKAP, NKD1, NKG7, NKRF, NKX2-3, NKX3-1, NKX3-2, NKX6-1, NLGN2, NLGN3, NLGN4X, NLGN4Y,
NLK, NLRC3, NLRC5, NLRP1, NLRP2, NLRP3, NLRP5, NLRP7, NLRP9, NLRX1, NMB, NMD3, NME6, NME7, NMNAT1, NMRAL1, NMRK1, NMT1, NMT2, NMU, NMUR1, NMUR2, NNMT, NOAZFP, NOB1,
NOC2L, NOC3L, NOC4L, NOD1, NOD2, NOL10, NOL12, NOL3, NOL4, NOL6, NOL8, NOL9, NOLC1, NOMO1, NONO, NOP2, NOP53, NOP56, NOP58, NOP9, NOPCHAP1, NOS1AP, NOS2, NOS3, NOSIP,
NOSTRIN, NOTCH2, NOTCH4, NOVA1, NOX1, NOXA1, NPAS2, NPAS3, NPAT, NPC1, NPC2, NPDC1, NPEPPS, NPFFR1, NPFFR2, NPHP4, NPLOC4, NPM1, NPM2, NPM3, NPNT, NPPC, NPR1, NPR2, NPR3,
NPRL2, NPTN, NPTX2, NPY1R, NQO1, NQO2, NR1D2, NR1H2, NR1H3, NR1I2, NR1I3, NR2C1, NR4A1, NRBF2, NRBP1, NRBP2, NRCAM, NRDC, NREP, NRG2, NRG3, NRIP1, NRK, NRP1, NRP2,
NRROS, NRTN, NRXN1, NRXN2, NRXN3, NSD2, NSD3, NSFL1C, NSMAF, NSMCE2, NSRP1, NSUN2, NSUN5, NSUN6, NSUN7, NT5C2, NT5C3A, NT5DC2, NT5DC3, NT5E, NTHL1, NTM, NTMT1, NTN3, NTRK1,
NTRK2, NUB1, NUBP1, NUBP2, NUBPL, NUCB1, NUCKS1, NUCLEOLIN, NUDC, NUDCD1, NUDCD3, NUDT12, NUDT13, NUDT16, NUDT16L1, NUDT17, NUDT18, NUDT19, NUDT8, NUFIP2, NUGGC, NUMA1, NUMB, NUMBL, NUP107,
NUP133, NUP153, NUP155, NUP160, NUP188, NUP205, NUP210, NUP210L, NUP214, NUP37, NUP43, NUP50, NUP54, NUP62CL, NUP85, NUP88, NUP98, NUPR1, NUSAP1, NUTF2, NVL, NWD1, NXF3, NXN, NXNL2,
NXPE3, NXPH3, NXPH4, NXT2, NYAP2, NYNRIN, OAF, OARD1, OAS1, OAS2, OAS3, OAZ2, OBSCN, OBSL1, OCA2, OCEL1, OCIAD1, OCIAD2, OCLN, OCRL, ODAD2, ODAD4, ODC1, ODF2L, ODR4,
OGA, OGDHL, OGFOD2, OGFOD3, OGFR, OGG1, OGT, OIP5, OIT3, OLA1, OLFM1, OLFM2, OLFML2B, OLFML3, ONECUT1, OOEP, OPA1, OPCML, OPLAH, OPN1LW, OPN5, OPTN, ORAI2, ORAI3, ORC2,
ORC3, ORC4, ORC5, OS9, OSBP, OSBPL10, OSBPL11, OSBPL1A, OSBPL2, OSBPL3, OSBPL5, OSBPL7, OSBPL8, OSBPL9, OSCP1, OSGIN1, OSGIN2, OSM, OSR2, OSTC, OSTF1, OSTM1, OTC, OTOGL, OTOP1,
OTUD3, OTUD5, OTUD6B, OVCH1, OVGP1, OVOL1, OXA1L, OXCT1, OXR1, OXSR1, P2RX1, P2RX4, P2RX6, P2RX7, P2RY10, P2RY2, P2RY8, P3H3, P3H4, P4HA2, P4HA3, PA2G4, PAAF1, PABIR2, PABIR3,
PABPC1, PABPC1L, PABPC4, PABPC5, PACC1, PACRGL, PACSIN2, PADI2, PAFAH1B3, PAFAH2, PAGE5, PAICS, PAIP1, PAIP2B, PAK1, PAK1IP1, PAK2, PAK4, PALB2, PALD1, PALMD, PALS2, PAM, PAMR1, PAN2,
PAN3, PANK2, PANK4, PANX1, PAPLN, PAPOLA, PAPOLG, PAPPA, PAPPA2, PAPSS1, PAPSS2, PAQR6, PAQR8, PARD3, PARD3B, PARD6A, PARK7, PARL, PARM1, PARN, PARP1, PARP10, PARP11, PARP12, PARP14,
PARP16, PARP2, PARP3, PARP4, PARP6, PARP8, PARVA, PARVB, PARVG, PASD1, PASK, PATJ, PATL1, PAWR, PAX1, PAX5, PAX8, PAXIP1, PAXX, PBDC1, PBLD, PBRM1, PBX1, PBX4, PBXIP1,
PCARE, PCBP2, PCBP4, PCDH1, PCDH10, PCDH11X, PCDH11Y, PCDH17, PCDH20, PCDH7, PCED1B, PCF11, PCGF1, PCGF5, PCID2, PCIF1, PCLAF, PCLO, PCNA, PCNP, PCNT, PCNX1, PCNX2, PCNX3, PCNX4,
PCOLCE, PCOLCE2, PCSK2, PCSK5, PCSK6, PCSK7, PCTP, PCYT1B, PDCD10, PDCD11, PDCD2, PDCD2L, PDCD4, PDCD5, PDCD6IP, PDCL3, PDE12, PDE1A, PDE1B, PDE1C, PDE2A, PDE3A, PDE4A, PDE4C, PDE4D,
PDE5A, PDE6A, PDE6B, PDE6D, PDE7A, PDE8A, PDE9A, PDGFB, PDGFC, PDGFRA, PDGFRL, PDHX, PDIA2, PDIA3, PDIA4, PDIA5, PDIA6, PDK2, PDK3, PDK4, PDLIM1, PDLIM2, PDLIM5, PDLIM7, PDPN,
PDPR, PDS5A, PDS5B, PDSS1, PDXDC1, PDXK, PDZD11, PDZD2, PDZD4, PDZD8, PDZK1IP1, PDZRN3, PEAK1, PEAR1, PEBP4, PECR, PELI1, PELP1, PEMT, PER1, PER3, PES1, PEX11A, PEX11G, PEX16,
PEX19, PEX3, PEX6, PFDN1, PFKFB1, PFKFB3, PFKFB4, PFKL, PFKP, PGAP3, PGAP6, PGBD5, PGD, PGK1, PGLS, PGLYRP4, PGM2L1, PGPEP1, PGR, PGRMC1, PGS1, PHACTR1, PHACTR4, PHB2, PHC2,
PHC3, PHF12, PHF14, PHF19, PHF2, PHF20, PHF20L1, PHF21A, PHF23, PHF3, PHF5A, PHF7, PHF8, PHGDH, PHIP, PHKA2, PHKB, PHKG2, PHLDA2, PHLDB1, PHLDB2, PHLDB3, PHLPP1, PHLPP2, PHPT1,
PHRF1, PHTF1, PHTF2, PHYHD1, PHYHIP, PI16, PI4K2B, PI4KA, PI4KB, PIANP, PIAS1, PIAS2, PIAS4, PIBF1, PICALM, PICK1, PIDD1, PIF1, PIGB, PIGG, PIGK, PIGO, PIGP, PIGQ, PIGR,
PIGS, PIGU, PIGX, PIGZ, PIH1D1, PIK3AP1, PIK3C2A, PIK3C2B, PIK3C3, PIK3CB, PIK3CG, PIK3IP1, PIK3R1, PIK3R2, PIK3R4, PIK3R5, PIK3R6, PIKFYVE, PILRA, PIM2, PIM3, PIMREG, PIN1, PIN4, PINX1,
PIP4K2A, PIP4K2C, PIP4P2, PIP5K1B, PIP5K1C, PIP5KL1, PIPOX, PIR, PITHD1, PITPNA, PITPNB, PITPNC1, PITPNM1, PITPNM2, PITRM1, PIWIL2, PIWIL3, PJA1, PJA2, PKD1, PKD1L1, PKD1L2, PKD2L2, PKDCC, PKHD1L1,
PKM, PKMYT1, PKN1, PKN3, PKNOX1, PKNOX2, PKP1, PKP2, PKP4, PLA2G12A, PLA2G15, PLA2G2C, PLA2G3, PLA2G4A, PLA2G4C, PLA2G4F, PLA2R1, PLAA, PLAAT3, PLAAT4, PLAC1, PLAC8L1, PLAT, PLAUR, PLBD1,
PLBD2, PLCB2, PLCB4, PLCD1, PLCD3, PLCD4, PLCE1, PLCG1, PLCH1, PLCH2, PLCXD1, PLD2, PLD3, PLD4, PLEK, PLEKHA1, PLEKHA2, PLEKHA4, PLEKHA5, PLEKHA6, PLEKHA7, PLEKHA8, PLEKHB1, PLEKHB2, PLEKHF1,
PLEKHG1, PLEKHG2, PLEKHG3, PLEKHG4, PLEKHG5, PLEKHG6, PLEKHH2, PLEKHH3, PLEKHM2, PLEKHM3, PLEKHN1, PLEKHO1, PLEKHO2, PLGRKT, PLIN1, PLIN3, PLIN4, PLK2, PLK3, PLK4, PLOD3, PLP2, PLPBP, PLPP1, PLPP2,
PLPP3, PLPP7, PLPPR1, PLRG1, PLS1, PLSCR1, PLSCR2, PLTP, PLXDC1, PLXDC2, PLXNA1, PLXNA2, PLXNA3, PLXNA4, PLXNB1, PLXNB2, PLXNB3, PLXNC1, PLXND1, PM20D1, PMFBP1, PML, PMM1, PMM2, PMS2,
PNCK, PNISR, PNKD, PNKP, PNLDC1, PNMA3, PNMA5, PNMA8A, PNMT, PNO1, PNOC, PNP, PNPLA2, PNPLA3, PNPLA4, PNPLA6, PNPLA7, POC5, PODN, PODXL, POF1B, POFUT1, POFUT2, POFUT3, POFUT4,
POGLUT1, POGLUT3, POGZ, POLA1, POLB, POLD1, POLD3, POLE2, POLG, POLI, POLK, POLM, POLN, POLQ, POLR1A, POLR1B, POLR1D, POLR1E, POLR2A, POLR2B, POLR2C, POLR2F, POLR2G, POLR2I, POLR3C,
POLR3E, POLR3GL, POLR3H, POLRMT, POM121, POMT1, POMT2, POP1, POP4, POP5, POP7, POR, POSTN, POTEA, POU1F1, POU2AF1, POU2F1, POU2F2, POU2F3, POU5F1, POU6F1, PPA2, PPARD, PPARGC1A, PPARGC1B,
PPEF1, PPEF2, PPFIA1, PPFIA2, PPFIA4, PPFIBP1, PPFIBP2, PPHLN1, PPIA, PPID, PPIE, PPIG, PPIL2, PPIL3, PPIL4, PPIL6, PPIP5K1, PPIP5K2, PPL, PPM1G, PPM1H, PPM1J, PPM1M, PPM1N, PPME1,
PPP1CA, PPP1CB, PPP1CC, PPP1R10, PPP1R12A, PPP1R12B, PPP1R12C, PPP1R13B, PPP1R13L, PPP1R14A, PPP1R14D, PPP1R15A, PPP1R18, PPP1R1B, PPP1R1C, PPP1R21, PPP1R35, PPP1R3F, PPP1R7, PPP1R8, PPP1R9A, PPP1R9B, PPP2CB, PPP2R1A, PPP2R2A,
PPP2R2B, PPP2R3A, PPP2R3B, PPP2R5A, PPP2R5B, PPP2R5D, PPP3CA, PPP3CC, PPP4C, PPP4R1, PPP4R3A, PPP6C, PPP6R1, PPP6R2, PPP6R3, PPRC1, PPT1, PQBP1, PRAF2, PRAG1, PRAM1, PRB1, PRCC, PRCP, PRDM15,
PRDM16, PRDM2, PRDM5, PRDX1, PRDX4, PRELID3A, PREP, PREX1, PREX2, PRF1, PRICKLE3, PRIM1, PRIM2, PRKAA2, PRKAB2, PRKACA, PRKACB, PRKAG2, PRKAR2A, PRKAR2B, PRKCA, PRKCB, PRKCE, PRKCH, PRKCI
